Organism: Homo sapiens
Source: miEAA, GO Annotations indirect mature

microRNAs (35):
hsa-miR-218-5p hsa-miR-6855-5p hsa-miR-6769a-5p hsa-miR-4789-3p hsa-miR-4260 hsa-miR-4748 hsa-miR-6867-5p hsa-miR-3170 hsa-miR-574-5p hsa-miR-5572 hsa-miR-6819-5p hsa-miR-4651 hsa-miR-6793-3p hsa-miR-4664-5p hsa-miR-95-5p hsa-miR-6769b-5p hsa-miR-654-5p hsa-miR-6740-5p hsa-miR-608 hsa-miR-223-5p hsa-miR-466 hsa-miR-450a-2-3p hsa-miR-6737-5p hsa-miR-6812-5p hsa-miR-1-3p
hsa-miR-26b-5p hsa-miR-541-3p hsa-miR-31-5p hsa-miR-3650 hsa-miR-92a-2-5p hsa-miR-4643 hsa-miR-4455 hsa-miR-342-5p hsa-miR-6747-5p hsa-miR-4464

microRNA set: smoothened signaling pathway involved in ventral spinal cord interneuron specification (GO:0021775)
